Organism: Mus musculus
Source: miEAA, miRWalk GO mature

microRNAs (8):
- mmu-miR-425-5p
- mmu-miR-103-3p
- mmu-miR-30e-5p
- mmu-miR-340-5p
- mmu-miR-17-5p
- mmu-miR-181a-5p
- mmu-miR-134-5p
- mmu-miR-9-5p

microRNA set: GO0042752 regulation of circadian rhythm
